Disease: retinitis pigmentosa 75
Species: Homo sapiens
Database: Alliance of Genome Resources disease annotations
Description: A retinitis pigmentosa that has material basis in mutation in the AGBL5 gene on chromosome 2p23.
Identifier: DOID:0110361
Synonyms: AGBL5-RELATED CONDITION; AGBL5-RELATED DISORDERS; RP75
Parent terms: is a autosomal recessive disease; is a retinitis pigmentosa
Evidence codes: IAGP association of genotype and phenotype

Associated genes (1):
- AGBL5 (AGBL carboxypeptidase 5): implicated, IAGP
